Organism: Homo sapiens
Source: miEAA, miRPathDB GO Biological process mature

microRNAs (6):
- hsa-miR-22-3p
- hsa-miR-148a-3p
- hsa-miR-152-3p
- hsa-miR-34a-5p
- hsa-miR-21-5p
- hsa-miR-146a-5p

microRNA set: regulation of interleukin-12 production
